# familial primary localized cutaneous amyloidosis

Organism: Homo sapiens
Source: GenCC gene-disease validity submissions

Genes (2):
- IL31RA (interleukin 31 receptor A): supportive (autosomal dominant, Orphanet) PMID:19690585
- OSMR (oncostatin M receptor): supportive (autosomal dominant, Orphanet) PMID:20507362

Identifier: MONDO:0007101
